# epithelial tube branching involved in lung morphogenesis

Organism: Gallus gallus
Source: Gene Ontology annotations
Aspect: biological process
Evidence codes: IEA electronic annotation

The process in which a highly ordered sequence of patterning events generates the branched epithelial tubes of the lung, consisting of reiterated combinations of bud outgrowth, elongation, and dichotomous subdivision of terminal units.

Genes annotated directly (2):
- TBX2 (T-box transcription factor 2): involved in, IEA
- CTSZ (cathepsin Z): involved in, IEA

Further genes annotated to more specific terms (1):
CTSH

Identifier: GO:0060441
Synonyms: lung branching morphogenesis
Parent terms: is a branching morphogenesis of an epithelial tube; part of lung morphogenesis
Child terms with annotated genes: dichotomous subdivision of terminal units involved in lung branching (1)
